# TRIF(TICAM1)-mediated TLR4 signaling

Organism: Homo sapiens
Source: miEAA, miRPathDB Reactome mature

microRNAs (48):
hsa-let-7f-2-3p, hsa-miR-106a-5p, hsa-miR-1178-3p, hsa-miR-1185-1-3p, hsa-miR-125a-5p, hsa-miR-130a-3p, hsa-miR-146a-5p, hsa-miR-146b-5p, hsa-miR-15a-5p, hsa-miR-15b-5p, hsa-miR-185-5p, hsa-miR-195-5p, hsa-miR-200b-3p, hsa-miR-200c-3p, hsa-miR-2054, hsa-miR-21-5p, hsa-miR-2114-5p, hsa-miR-214-3p, hsa-miR-301a-3p, hsa-miR-301b-3p, hsa-miR-302b-5p, hsa-miR-302d-5p, hsa-miR-3134, hsa-miR-3152-3p, hsa-miR-34a-5p,
hsa-miR-3666, hsa-miR-429, hsa-miR-4295, hsa-miR-4509, hsa-miR-451a, hsa-miR-454-3p, hsa-miR-4744, hsa-miR-493-3p, hsa-miR-5696, hsa-miR-579-3p, hsa-miR-584-5p, hsa-miR-624-5p, hsa-miR-6510-5p, hsa-miR-653-5p, hsa-miR-664b-3p, hsa-miR-668-3p, hsa-miR-6716-5p, hsa-miR-6731-5p, hsa-miR-6760-5p, hsa-miR-6853-5p, hsa-miR-8085, hsa-miR-892b, hsa-miR-9-3p
